microRNA set: mir-628
Organism: Homo sapiens
Source: miEAA, miRBase Family precursor

microRNAs (1):
- hsa-mir-628
